GO term: UDP-galactose transmembrane transporter activity
Species: Candida albicans SC5314
Database: Gene Ontology annotations
Description: Enables the transfer of a UDP-galactose from one side of a membrane to the other. UDP-galactose is a substance composed of galactose in glycosidic linkage with uridine diphosphate.
Identifier: GO:0005459
Parent terms: is a pyrimidine nucleotide-sugar transmembrane transporter activity
Aspect: molecular function
Evidence codes: IBA biological aspect of ancestor; IEA electronic annotation

Genes annotated directly (1):
- HUT1 (Hut1p): enables, IEA; IBA
